# DNA-methyltransferase activity

Organism: Danio rerio
Source: ZFIN single-gene phenotypes, by affected structure or process
Aspect: molecular function

Catalysis of the transfer of a methyl group to a DNA molecule.

Genes whose perturbation gives this phenotype (4):
- dnmt1 (DNA methyltransferase 1): (decreased occurrence) dnmt1<t25501/t25501> ZDB-PUB-200626-19; (decreased occurrence) dnmt1<s872/s872> ZDB-PUB-101209-12
- dnmt3ba (DNA methyltransferase 3 beta, duplicate a): (disrupted) WT + MO1-dnmt3ba ZDB-PUB-050607-22
- uhrf1 (ubiquitin-like with PHD and ring finger domains 1): (decreased occurrence) uhrf1<hi3020Tg/hi3020Tg> ZDB-PUB-101209-12
- zbtb24 (zinc finger and BTB domain containing 24): (decreased occurrence) zbtb24<mk22/mk22> ZDB-PUB-181130-8

Further genes annotated to more specific terms (1):
dnmt3bb.2

Identifier: GO:0009008
Synonyms: deoxyribonucleate methylase activity; deoxyribonucleate methyltransferase activity; deoxyribonucleic acid methylase activity; deoxyribonucleic acid methyltransferase activity; DNA methyltransferase activity; DNA transmethylase activity
Parent terms: is a methyltransferase activity; is a catalytic activity, acting on DNA
Child terms with annotated genes: DNA (cytosine-5-)-methyltransferase activity (4)
